# negative regulation of gluconeogenesis

Organism: Homo sapiens
Source: Harmonizome dataset GO Biological Process Annotations 2025
Set type: biological process
Association: gene-biological process associations from curated gene annotations
Measurement: association by literature curation

Any process that stops, prevents, or reduces the frequency, rate or extent of gluconeogenesis. (Gene Ontology, GO_0045721)

Genes (16):
EP300, ERFE, ADIPOQ, TELO2, USP7, C1QTNF3, INS, MTCL2, CRY1, MAP4K2, C1QTNF12, LOC102724428, PGP, STK4, SIRT6, KAT2A

Link: http://amigo.geneontology.org/amigo/term/GO:0045721
